# PMC10551897__F11

Organism: Homo sapiens
Source: Harmonizome dataset PFOCR Pathway Figure Associations 2024
Set type: pathway
Association: protein-pathway associations extracted from figures in published literature
Measurement: association by literature curation

KEGG pathway diagram for PI3K-AKT signalling pathway (Pathway Figure Optical Character Recognition, )

Genes (11):
- BAD (BCL2 associated agonist of cell death)
- BCR (BCR activator of RhoGEF and GTPase)
- BRCA1 (BRCA1 DNA repair associated)
- CD19 (CD19 molecule)
- CHIA (chitinase acidic)
- IRS1 (insulin receptor substrate 1)
- PAM (peptidylglycine alpha-amidating monooxygenase)
- PTEN (phosphatase and tensin homolog)
- RBL2 (RB transcriptional corepressor like 2)
- SYK (spleen associated tyrosine kinase)
- TSC2 (TSC complex subunit 2)

Study: PMC10551897
Link: https://pfocr.wikipathways.org/figures/PMC10551897__F11.html
